# regulation of vascular endothelial cell proliferation (GO:1905562)

Organism: Homo sapiens
Source: miEAA, GO Annotations indirect mature

microRNAs (67):
hsa-miR-1226-3p, hsa-miR-122b-5p, hsa-miR-1323, hsa-miR-133a-5p, hsa-miR-142-3p, hsa-miR-151a-5p, hsa-miR-151b, hsa-miR-15a-5p, hsa-miR-15b-5p, hsa-miR-16-5p, hsa-miR-192-3p, hsa-miR-192-5p, hsa-miR-195-5p, hsa-miR-19a-5p, hsa-miR-19b-1-5p, hsa-miR-19b-2-5p, hsa-miR-203a-3p, hsa-miR-204-5p, hsa-miR-2052, hsa-miR-211-5p, hsa-miR-215-5p, hsa-miR-218-1-3p, hsa-miR-218-5p, hsa-miR-224-3p, hsa-miR-3117-5p,
hsa-miR-3150b-3p, hsa-miR-33a-3p, hsa-miR-3613-3p, hsa-miR-3679-3p, hsa-miR-371b-5p, hsa-miR-373-5p, hsa-miR-3929, hsa-miR-3975, hsa-miR-424-5p, hsa-miR-4280, hsa-miR-4307, hsa-miR-432-3p, hsa-miR-4474-3p, hsa-miR-4478, hsa-miR-4490, hsa-miR-4530, hsa-miR-4684-5p, hsa-miR-4691-3p, hsa-miR-4768-5p, hsa-miR-4784, hsa-miR-485-5p, hsa-miR-497-5p, hsa-miR-510-3p, hsa-miR-5190, hsa-miR-520f-5p,
hsa-miR-522-3p, hsa-miR-545-3p, hsa-miR-548o-3p, hsa-miR-5584-5p, hsa-miR-616-5p, hsa-miR-634, hsa-miR-659-3p, hsa-miR-6792-5p, hsa-miR-6832-3p, hsa-miR-6833-3p, hsa-miR-6838-5p, hsa-miR-6873-5p, hsa-miR-7108-5p, hsa-miR-8066, hsa-miR-8080, hsa-miR-888-5p, hsa-miR-891b
